microRNA set: mir-154
Organism: Homo sapiens
Source: miEAA, miRBase Family precursor

microRNAs (19):
hsa-mir-1185-1, hsa-mir-1185-2, hsa-mir-154, hsa-mir-300, hsa-mir-323a, hsa-mir-323b, hsa-mir-369, hsa-mir-377, hsa-mir-381, hsa-mir-382, hsa-mir-409, hsa-mir-410, hsa-mir-487a, hsa-mir-487b, hsa-mir-494, hsa-mir-496, hsa-mir-539, hsa-mir-655, hsa-mir-656
